# germ tube formation: abnormal

Organism: Candida albicans SC5314
Source: Candida Genome Database phenotype annotations

Formation of an elongated evagination that develops from a yeast-form cell and continues growth to become a hyphal cell. The initiation of germ tube growth is referred to as the yeast-to-hyphal transition.

Genes whose perturbation gives this phenotype (13):
- ARL1 (Arf family GTPase): null, homozygous diploid, classical genetics, multiple germ tubes PMID:28192532
- CDC11 (septin): reduction of function, heterozygous diploid, classical genetics, multiple abortive germ tubes are initiated PMID:17765684
- CDC24 (Rho family guanine nucleotide exchange factor): overexpression, heterozygous diploid, classical genetics, germ tubes are longer than wild-type PMID:15755921
- CHK1 (Chk1p): null, heterozygous diploid, classical genetics, defect in farnesol-mediated inhibition of germination; phenotype is intermediate between wild type a PMID:15302838; null, homozygous diploid, classical genetics, defect in farnesol-mediated inhibition of germination PMID:15302838
- CLB4 (B-type cyclin): repressible, heterozygous diploid, classical genetics, serum-containing medium, germ tubes are wider than normal PMID:15888543; null, homozygous diploid, classical genetics, serum-containing medium, germ tubes are wider than normal PMID:15888543
- CTN3 (carnitine O-acetyltransferase): null, heterozygous diploid, classical genetics, within macrophages, germ tubes are shorter than wild-type; phenotype is intermediate between that of wild type and the h PMID:15219562; null, homozygous diploid, classical genetics, within macrophages, germ tubes are shorter than wild-type PMID:15219562
- GFA1 (glutamine--fructose-6-phosphate transaminase (isomerizing)): reduction of function, heterozygous diploid, classical genetics, Lee's, serum- or GlcNAc-containing media at 37 deg C, germ tube formation is decreased while pseudohyphal growth is increased PMID:15158264
- GIN4 (protein kinase): repressible, heterozygous diploid, classical genetics, primary septum is not formed in germ tube PMID:14769857; null, homozygous diploid, classical genetics, primary septum is not formed in germ tube PMID:14769857
- NBP2 (Nbp2p): null, homozygous diploid, classical genetics, serum-containing or Spider medium, shorter hyphae and multiple germ tubes PMID:20383711
- OCH1 (Och1p): null, homozygous diploid, classical genetics, serum-containing medium, germ tubes are short PMID:16263704
- RVS167 (amphiphysin): null, homozygous diploid, classical genetics, YPD plus 10% serum, 37 degrees C, mutant germ tubes are much shorter than wild-type germ tubes PMID:20402797
- SRV2 (adenylate cyclase-binding protein): null, homozygous diploid, classical genetics, liquid serum-containing medium, germ tube length is decreased PMID:11325951
- SUN41 (putative glucosidase): null, homozygous diploid, classical genetics, germ tube elongation is impaired PMID:18001349
